GO term: hippocampal interneuron differentiation
Species: Rattus norvegicus
Database: Gene Ontology annotations
Description: The process in which a relatively unspecialized cell acquires specialized features of a hippocampal interneuron.
Identifier: GO:0097410
Parent terms: is a cerebral cortex neuron differentiation; part of hippocampus development
Aspect: biological process
Evidence codes: ISO sequence orthology

Genes annotated directly (2):
- Caps2 (calcyphosine 2): acts upstream of or within, ISO
- Lypd6 (Ly6/Plaur domain containing 6): acts upstream of or within, ISO
